microRNA set: STPG1
Species: Homo sapiens
Database: miEAA, miRTarBase mature

microRNAs (36):
hsa-miR-4729 hsa-miR-6869-5p hsa-miR-6756-5p hsa-miR-6745 hsa-miR-6747-3p hsa-miR-8052 hsa-miR-382-3p hsa-miR-660-3p hsa-miR-6742-3p hsa-miR-4324 hsa-miR-498-5p hsa-miR-4722-3p hsa-miR-3199 hsa-miR-363-5p hsa-miR-6829-3p hsa-miR-6765-3p hsa-miR-1976 hsa-miR-4279 hsa-miR-3622a-3p hsa-miR-1293 hsa-miR-6505-5p hsa-miR-552-3p hsa-miR-4483 hsa-miR-7851-3p hsa-miR-6727-3p
hsa-miR-365b-5p hsa-miR-6766-5p hsa-miR-3927-5p hsa-miR-578 hsa-miR-3622b-3p hsa-miR-1200 hsa-miR-544b hsa-miR-6791-3p hsa-miR-365a-5p hsa-miR-6776-5p hsa-miR-375-3p
